Dengue virus 1 Nauru/West Pac/1974: curated Gene Ontology annotations
Source: UniProt-GOA
Evidence codes: EXP inferred from experiment; IDA direct assay; ISS sequence or structural similarity

cytoplasmic viral factory (cellular component, GO:0039714)
- P17763 (Genome polyprotein): located in, IDA PMID:17276984

extracellular region (cellular component, GO:0005576)
- P17763: located in, EXP PMID:10364366; located in, EXP PMID:19759134; located in, EXP PMID:26655246

host cell cytoplasm (cellular component, GO:0030430)
- P17763: located in, EXP PMID:27622521; located in, EXP PMID:19889084

host cell endoplasmic reticulum membrane (cellular component, GO:0044167)
- P17763: located in, EXP PMID:9971841; located in, EXP PMID:16436383; located in, EXP PMID:23408612

host cell mitochondrion (cellular component, GO:0033650)
- P17763: located in, EXP PMID:27252539

host cell nucleus (cellular component, GO:0042025)
- P17763: located in, EXP PMID:18420804

virion membrane (cellular component, GO:0055036)
- P17763: located in, EXP PMID:9971841; located in, EXP PMID:20181718

symbiont-mediated activation of host autophagy (biological process, GO:0039520)
- P17763: involved in, ISS

viral budding from endoplasmic reticulum membrane (biological process, GO:0046762)
- P17763: involved in, IDA PMID:22569259
